15(R)-Prostaglandin D2 CTD 00007048
Homo sapiens, Enrichr library DSigDB

Set type: genes related to a drug: targets, kinase assay hits, perturbation signatures and literature links
Resource: http://tanlab.ucdenver.edu/DSigDB/DSigDBv1.0/

Genes (13):
IL1B PPARG PPARGC1A PTGDR2 PPARD ARHGDIB PARP1 TG CASP3 PPARA TSHB TNF AKR1C3
